# GOBP_REGULATION_OF_PATTERN_RECOGNITION_RECEPTOR_SIGNALING_PATHWAY

Organism: Mus musculus
Source: MSigDB 2026.2.Mm, GO biological process

regulation of pattern recognition receptor signaling pathway

Members (224):
Aars2, Abhd17a, Abhd8, Acod1, Adcy7, Akt1, Ankrd17, App, Appl1, Appl2, Arf6, Arrb2, Atat1, Aurkb, Banf1, Bpifb1, Brcc3, Brcc3dc, Btk, C1qbp, Cactin, Casp1, Casp4, Casr, Cav1,
Ccdc134, Cd14, Cd300a, Cd300ld3, Cd300lf, Cd36, Cgas, Cptp, Csnk1a1, Cul5, Cyba, Dab2ip, Ddx3x, Ddx60, Dhx33, Dhx35, Dhx58, Egfr, Eif2ak2, Enpp3, Erbin, Esr1, F2rl1, Fam118b, Fam120a,
Fbxl2, Gbp2, Gbp5, Gdi1, Gfi1, Gm6377, Gnas, Gpatch3, Gpr108, Gps2, Gramd4, Hcfc2, Hdac6, Herc6, Hmgb1, Hsp90b1, Hspa1a, Hspa1b, Hspa8, Ifi207, Ifi35, Igtp, Ikbip, Irak3, Irf1,
Irf4, Irf7, Irgm1, Irgm2, Itch, Kat2a, Kcnk13, Kcnk6, Lamp2, Lats1, Lats2, Lbp, Lgr4, Lrch4, Lrrc14, Ltf, Lyn, Lyplal1, Map3k7, Mapk8, Marchf5, Mark4, Mavs, Mefv, Mfhas1,
Msr1, Mul1, Myd88, Myo1f, Nagk, Nek7, Nek9, Nfkbil1, Ninj1, Nlrc3, Nlrp3, Nlrp6, Nlrx1, Nod2, Nop53, Nploc4, Nr1d1, Nr1h3, Oasl1, Ogt, Or6a2, Otud4, P2rx7, Parp1, Pcbp2,
Pdpk1, Peli1, Peli2, Peli3, Pik3ap1, Pik3r1, Pikfyve, Pja2, Plcg2, Pld3, Pld4, Ppp2ca, Ppp6c, Ppt1, Prkd1, Prkdc, Prmt5, Ptgs2os, Ptpn22, Ptprs, Pum1, Pum2, Rab7b, Rictor, Riok3,
Rnf115, Rnf125, Rnf170, Rnf39, Rsad2, Rtn4, S100a8, S100a9, Sarm1, Sec14l1, Sirt2, Slc15a2, Slc15a3, Slc15a4, Slc19a1, Slc46a2, Smad6, Smpdl3a, Smpdl3b, Smurf1, Smurf2, Spsb3, Sqstm1, Src, Sting1,
Stmp1, Syk, Tab1, Tarbp2, Tasl, Tax1bp1, Tgfb1, Ticam2, Tirap, Tkfc, Tlr1, Tlr3, Tlr4, Tlr6, Tlr9, Tnfaip3, Trem2, Treml4, Trex1, Trim10, Trim11, Trim15, Trim3, Trim30a, Trim31,
Trim32, Trim65, Trim69, Tspan6, Tyro3, Ubqln1, Ufd1, Usp15, Usp17le, Usp18, Usp50, Wdfy1, Ywhae, Zc3hav1, Zcchc3, Zdhhc1, Zdhhc12, Zdhhc18, Zdhhc3, Zdhhc5, Zdhhc9, Znfx1, Znrf1, Znrf4

Exact source: GO:0062207
